Organism: Danio rerio
Source: Gene Ontology annotations
Aspect: molecular function
Evidence codes: IBA biological aspect of ancestor; IDA direct assay; IEA electronic annotation; ISS sequence or structural similarity

Genes annotated directly (4):
- fen1 (flap structure-specific endonuclease 1): enables, IBA
- zgc:110269 (zgc:110269): enables, IBA
- arg1 (arginase 1): enables, IBA
- adprm: enables, IDA PMID:22848751; IBA

Genes annotated directly: enables, IEA (15):
ppm1aa, pomgnt1, mgat1b, ppm1ab, ppef2b, ppm1bb, ppef1, ppm1na, c1galt1a, mgat1a, lap3, ppef2a, abl1, mre11a, abl2

Genes annotated directly: enables, ISS (4):
large1 primpol mppe1 tdp2b

GO term: manganese ion binding
Binding to a manganese ion (Mn).
Identifier: GO:0030145
Synonyms: manganese binding; Mn binding
Parent terms: is a transition metal ion binding
